Organism: Homo sapiens
Source: DGIdb

Targets (6):
- CYP1A2 (cytochrome P450 family 1 subfamily A member 2): DTC
- CYP2C19 (cytochrome P450 family 2 subfamily C member 19): DTC
- MAPT (microtubule associated protein tau): DTC
- CYP2D6 (cytochrome P450 family 2 subfamily D member 6 (gene/pseudogene)): DTC
- TP53 (tumor protein p53): DTC
- CYP3A4 (cytochrome P450 family 3 subfamily A member 4): DTC

Compound: SB-200646
